Gene set: CDC7
Organism: Saccharomyces cerevisiae
Source: YeastEnrichr library PPI Hubs BioGRID 2018
Set type: interaction partners of the named gene

Genes (62):
- ARG3 (ornithine carbamoyltransferase)
- BFR2 (rRNA-processing protein BFR2)
- BIR1 (survivin)
- BNA5 (kynureninase)
- CCR4 (CCR4-NOT core exoribonuclease subunit CCR4)
- CDC28 (cyclin-dependent serine/threonine-protein kinase CDC28)
- CDC37 (Hsp90 co-chaperone CDC37)
- CDC5 (polo kinase CDC5)
- CDC53 (cullin CDC53)
- CDC7 (serine/threonine protein kinase CDC7)
- CRN1 (coronin)
- CTF19 (Ctf19p)
- CTF3 (Ctf3p)
- DBF4 (protein serine/threonine kinase activating protein DBF4)
- DHH1 (DExD/H-box ATP-dependent RNA helicase DHH1)
- DSN1 (MIND complex subunit DSN1)
- EAF6 (Eaf6p)
- ECM10 (Hsp70 family ATPase ECM10)
- ECO1 (Eco1p)
- HOG1 (mitogen-activated protein kinase HOG1)
- LRS4 (Lrs4p)
- MCM10 (Mcm10p)
- MCM2 (MCM DNA helicase complex subunit MCM2)
- MCM21 (Mcm21p)
- MCM3 (MCM DNA helicase complex subunit MCM3)
- MCM4 (MCM DNA helicase complex subunit MCM4)
- MCM5 (MCM DNA helicase complex subunit MCM5)
- MCM6 (MCM DNA helicase complex subunit MCM6)
- MCM7 (DNA replication licensing factor MCM7)
- MMS4 (Mms4p)
- NOC4 (ribosome biosynthesis protein NOC4)
- NUT1 (Nut1p)
- ORC2 (origin recognition complex subunit 2)
- ORC3 (origin recognition complex subunit 3)
- PDC5 (indolepyruvate decarboxylase 5)
- PDC6 (indolepyruvate decarboxylase 6)
- PST2 (flavodoxin-like fold family protein)
- PTM1 (Ptm1p)
- RAD53 (serine/threonine/tyrosine protein kinase RAD53)
- REC8 (Rec8p)
- REV7 (Rev7p)
- RIF1 (DNA-binding protein RIF1)
- RLF2 (Rlf2p)
- RPC19 (DNA-directed RNA polymerase core subunit RPC19)
- RTT106 (Rtt106p)
- RTT107 (Rtt107p)
- SAR1 (Arf family GTPase SAR1)
- SEC27 (coatomer subunit beta')
- SSB2 (Hsp70 family ATPase SSB2)
- STI1 (Hsp90 cochaperone STI1)
- TEL2 (Tel2p)
- THI3 (branched-chain-2-oxoacid decarboxylase THI3)
- TIF34 (translation initiation factor eIF3 subunit i)
- TPS1 (alpha,alpha-trehalose-phosphate synthase (UDP-forming) TPS1)
- TSR3 (ribosome biogenesis protein TSR3)
- UBI4 (ubiquitin)
- VAC14 (Vac14p)
- YCR050C (uncharacterized protein)
- YEL023C (uncharacterized protein)
- YFR057W (uncharacterized protein)
- YNR048W (putative aminophospholipid translocase regulatory protein)
- ZIP1 (Zip1p)
